ZNF600 (Homo sapiens): relations recorded in curated interaction databases

ZNF600 interacts with KRTAP10-6 (IntAct/BioGRID) [PMID 32296183]; MAPK6 (IntAct/BioGRID) [PMID 20936779]; TRIM28 (BioGRID) [PMID 33961781].